# molecular adaptor activity

Organism: Caenorhabditis elegans
Source: Gene Ontology annotations
Aspect: molecular function
Evidence codes: IBA biological aspect of ancestor; IC inferred by curator; IDA direct assay; IEA electronic annotation; IGI genetic interaction; IMP mutant phenotype; ISS sequence or structural similarity; TAS traceable author statement

The binding activity of a molecule that brings together two or more molecules through a selective, non-covalent, often stoichiometric interaction, permitting those molecules to function in a coordinated way.

Genes annotated directly (14):
- mei-1 (Meiotic spindle formation protein mei-1): enables, IDA PMID:31735665
- bbln-1 (Bublin coiled-coil protein): enables, IMP PMID:33857431
- mel-28 (Protein mel-28): enables, IDA PMID:27341616
- lmtr-3 (Late endosomal/lysosomal adaptor and MAPK and MTOR activator 5): contributes to, IBA
- cav-1 (Caveolin;Caveolin-1): enables, IBA; ISS PMID:10559886
- epg-7 (Autophagy-related protein 11 C-terminal domain-containing protein): enables, IGI with atg-18 PMID:23530068; IBA
- arrd-11 (Arrestin C-terminal-like domain-containing protein): enables, ISS; IBA
- sav-1 (Protein salvador homolog 1): enables, IEA
- wsp-1 (CRIB domain-containing protein): enables, IC
- lin-46 (MoeA N-terminal and linker domain-containing protein): enables, ISS PMID:15073154
- ecps-1 (Proteasome component Ecm29 N-terminal domain-containing protein): enables, IEA; IBA
- lmtr-2 (Ragulator complex protein LAMTOR2 homolog): contributes to, ISS | enables, IEA
- mat-3 (Cell division cycle protein 23 homolog): enables, TAS PMID:23583778
- spd-2 (Spindle-defective protein 2): enables, IDA PMID:24980795

Genes annotated directly: enables, IBA (76):
apc-1 arrd-1 arrd-10 arrd-13 arrd-14 arrd-15 arrd-16 arrd-17 arrd-18 arrd-19 arrd-2 arrd-22 arrd-23 arrd-24 arrd-25 arrd-26 arrd-28 arrd-3 arrd-4 arrd-5 arrd-6 arrd-7 arrd-8 arrd-9 C07A4.2
C07A4.3 C18B2.5 cav-2 D2062.1 dlgr-1 dss-1 dyb-1 dys-1 F09B9.5 F57B7.2 F58E2.5 feh-1 fis-1 fis-2 gei-13 let-711 lon-1 pry-1 rev-1 scl-1 scl-10 scl-11 scl-12 scl-13 scl-14
scl-15 scl-17 scl-18 scl-19 scl-2 scl-20 scl-21 scl-23 scl-24 scl-25 scl-26 scl-27 scl-3 scl-5 scl-6 scl-7 scl-8 scl-9 sgt-1 ttm-2 unc-59 unc-61 vap-1 vap-2 Y17G9B.5
ZK938.11

Further genes annotated to more specific terms (263):
Y50D7A.1 apm-3 gap-3 epg-6 R148.t1 zfp-1 gldi-11 cash-1 patr-1 Y38F2AR.10 vps-35 insc-1 arx-7 bra-2 edc-4 lin-5 C18F10.7 sec-16A.2 vps-29 H05L14.3 tdrd-3 kel-3 elc-2 use-1 gid-1
F39B2.5 aps-1 F56A8.9 laf-1 hipr-1 rpy-1 F01G10.5 orc-4 fbxo-11.2 prx-3 syx-16 cdt-2 ccch-2 memb-1 gpb-2 F53B6.t1 apm-1 mex-1 abi-1 cdc-50.B vti-1 ced-2 kel-8 ZC196.2 fsn-1
apa-2 kel-1 C35D6.4 lin-7 bec-1 trf-1 aph-1 goa-1 csa-1 wnk-1 sec-22 lsy-13 Y116A8C.19 Y41E3.7 rgs-5 num-1 T05C7.t1 mel-26 W03G11.2 unc-101 dre-1 hpr-17 F08F1.t3 mig-10 epc-1
prp-31 snb-2 nck-1 C36E8.4 Y71H2B.2 pdzd-8 oma-1 gpb-1 vhl-1 his-24 dct-13 paml-2 snap-29 spsb-2 cnk-1 F54H5.3 hsr-9 spe-26 shn-1 wdr-5.1 W01H2.4 eri-5 phf-14 vpr-1 vamp-8
bet-1 itsn-1 snap-1 syx-2 bet-2 dsh-1 hpl-2 ykt-6 cdap-2 snx-27 tir-1 hpl-1 ints-4 golg-5 mnat-1 unc-57 srrt-1 F47D12.7 mex-6 dsh-2 mex-5 Y59A8B.25 apg-1 arp-1 rme-1
unc-64 czw-1 rpn-13 kel-10 saeg-2 pfd-3 aex-4 vps-18 thoc-5 sec-16A.1 F35A5.8 F12F6.1 mig-22 gos-28 sorb-1 sec-20 C13F10.5 pfd-2 Y47G6A.18 aex-6 K02D10.1 syx-5 scpl-1 Y60A9.3 bbs-4
snb-5 erm-1 snb-7 vamp-7 cdkr-3 rsa-2 bicd-1 osm-10 F13B12.6 C31E10.t1 pos-1 gid-8 fem-1 edc-3 efa-6 ufd-3 mat-1 elc-1 C53A5.11 ing-3 cogc-3 unc-41 sel-1 moe-3 sun-1
skpt-1 F54F7.10 lin-23 syx-18 Y41D4B.4 thum-1 snx-17 snb-1 ccch-5 cus-2 algn-14 cec-4 sepa-1 unc-16 C46H11.3 syd-2 atg-16.2 kel-20 cri-3 ttr-52 B0303.7 syx-6 vps-41 phf-15 ivns-1
mig-5 dnc-2 gla-3 F38C2.7 Y116A8C.20 mbd-2 M163.t1 snb-6 ints-6 unc-112 atg-18 F42G2.5 vps-11 Y43H11AL.1 DY3.t2 bra-1 unc-76 emb-27 ric-4 chat-1 memb-2 farl-11 epg-8 syx-17 R09A8.1
npp-22 oma-2 pat-4 F42C5.9 nab-1 aps-2 swsn-9 lin-49 Y59A8B.8 unc-84 C53A5.9 syx-3 nrfl-1 prx-5 dpy-23 R09A8.2 rog-1 spsb-1 atg-2 cpna-1 F23F12.15 tag-138 F58E6.5 syx-7 M18.6
B0334.18 spd-5 vps-8 ccch-1 atg-16.1 pie-1 C14A4.8 F52H3.10 ced-6 F13C5.2 wrb-1 uad-2 syx-4

Identifier: GO:0060090
Synonyms: binding, bridging
Parent terms: is a molecular_function
Child terms with annotated genes: triplet codon-amino acid adaptor activity (11); protein-macromolecule adaptor activity (252); membrane-membrane adaptor activity (3)
